GO term: response to peptide
Species: Sus scrofa
Database: Gene Ontology annotations
Description: Any process that results in a change in state or activity of a cell or an organism (in terms of movement, secretion, enzyme production, gene expression, etc.) as a result of a peptide stimulus.
Identifier: GO:1901652
Parent terms: is a response to chemical
Child terms with annotated genes: response to cytokine (443); cellular response to peptide (1)
Aspect: biological process
Further genes annotated only to more specific terms: 443
Evidence codes: IEA electronic annotation

Genes annotated directly (1):
- FBN1 (fibrillin 1): involved in, IEA
